stereotypic behavior
Mus musculus, Mouse Genome Informatics, Mammalian Phenotype annotations of single-gene genotypes

repetitive, invariant, perseverative motor patterns that do not appear to be purposeful

Identifier: MP:0001408
Synonyms: stereotypic behaviour
Parent terms: is a abnormal motor capabilities/coordination/movement
Child terms with annotated genes: circling (181); increased stereotypic behavior (51); head bobbing (86); spinning (11); excessive scratching (16); head shaking (31); decreased stereotypic behavior (9); head tossing (58)

Genes whose perturbation gives this phenotype (23):
- Myo6 (myosin VI): Myo6<sv>/Myo6<sv> PMID:7493015
- Art4 (ADP-ribosyltransferase 4): Do/Do<+>
- Brinp1 (bone morphogenic protein/retinoic acid inducible neural specific 1): Brinp1<tm1.1Pib>/Brinp1<tm1.1Pib> PMID:27042284
- Grid2 (glutamate receptor, ionotropic, delta 2): Grid2<ho-5J>/Grid2<ho-5J>; Grid2<ho>/Grid2<ho>
- Myo7a (myosin VIIA): Myo7a<tm1a(EUCOMM)Wtsi>/Myo7a<tm1a(EUCOMM)Wtsi>
- rg: rg/rg
- Clcn3 (chloride channel, voltage-sensitive 3): Clcn3<tm1Lamb>/Clcn3<tm1Lamb> PMID:12470859; Clcn3<tm1Tjj>/Clcn3<tm1Tjj> PMID:11182090
- Grin1 (glutamate receptor, ionotropic, NMDA1 (zeta 1)): Grin1<tm1Bhk>/Grin1<tm1Bhk> PMID:10481908
- Cacng2 (calcium channel, voltage-dependent, gamma subunit 2): Cacng2<stg>/Cacng2<stg> PMID:15283975
- Kcnq1 (potassium voltage-gated channel, subfamily Q, member 1): Kcnq1<tm1Apf>/Kcnq1<tm1Apf> PMID:11120752
- Npas3 (neuronal PAS domain protein 3): Npas3<tm1Slm>/Npas3<tm1Slm> PMID:15347806
- Mcoln3 (mucolipin 3): Mcoln3<Va>/Mcoln3<Va-J>
- Cyba (cytochrome b-245, alpha polypeptide): Cyba<tm1a(EUCOMM)Wtsi>/Cyba<tm1a(EUCOMM)Wtsi>
- Slc30a4 (solute carrier family 30 (zinc transporter), member 4): Slc30a4<lm>/Slc30a4<lm> PMID:6512240
- Ush1c (USH1 protein network component harmonin): Ush1c<tm1a(KOMP)Wtsi>/Ush1c<tm1a(KOMP)Wtsi>
- Dst (dystonin): Dst<m2Btlr>/Dst<m2Btlr>
- Mecp2 (methyl CpG binding protein 2): Mecp2<tm1Hzo>/Y PMID:12160743
- Kcne1 (potassium voltage-gated channel, Isk-related subfamily, member 1): Kcne1<tm1Sfh>/Kcne1<tm1Sfh> PMID:8982171
- Cdh23 (cadherin related 23 (otocadherin)): Cdh23<tm2b(EUCOMM)Wtsi>/Cdh23<tm2b(EUCOMM)Wtsi>
- Nlgn3 (neuroligin 3): Nlgn3<tm2.1Sud>/Y PMID:24995986
- Dao (D-amino acid oxidase): Dao<G181R>/Dao<G181R> PMID:15694926
- Atp2b2 (ATPase, Ca++ transporting, plasma membrane 2): Atp2b2<dfw-i5>/Atp2b2<dfw-i5> PMID:23792079
- Slc18a2 (solute carrier family 18 (vesicular monoamine), member 2): Slc18a2<tm2Kmo>/Slc18a2<tm2Kmo> PMID:11463816

Further genes annotated to more specific terms (293):
Ache, Adgrl3, Adnp, Akr1c14, Ankfn1, Anks1b, Ap1g1, Apo, Arb2a, Arhgap32, Arhgef11, Arid1b, Ass1, Atf2, Atg4b, Atp2b1, Atp2b4, Atp6v0a4, Atp6v1b1, Axin1, baln, baln3, Bbn, Bdnf, Bex3,
Bhlhe22, Bhv32, Bmp4, Btbd9, Cables1, Cachd1, Cacna1a, Cacna1c, Cacnb4, Camk2a, Cars2, Caskin1, Cbarp, Ccdc28b, Celsr1, Cfh, Chd7, Chn1, ci, Cimap1d, cir, ckr, Clic5, Clrn1, Cm,
Cntn1, Cntnap2, cod, Col17a1, Col2a1, compas, cosa, Crebbp, Crsl, Ctsl, Cycs, Dclk1, Dfb, Dlg4, Dnajb9, Drd2, Drd3, dv, Efnb2, Eif4ebp2, Elfn2, Elmod1, Elp1, Epg5, Ephb2,
Ept, Ercc6, Espn, Esrp1, exf, exma, Eya1, Fers, Fez1, Fgf3, Fign, Fmr1, Fnos2, Foxa2, Foxi1, Frrs1l, Ftl1, Gabrb3, Gena160, Gena214, Gena342, Gena401, Gfi1, Gnao1, Gnpat,
Gpr88, Gprasp2, Grhl3, Grxcr1, Gt(ROSA)26Sor, Gy, hb, Hcn2, Hgs, Hmx2, Hmx3, Hnrnph2, Htra2, Hw, Igf2bp1, Impa1, Jag1, Jakmip1, Kansl1, Kcnma1, Kif3b, Lhfpl5, Lmx1a, Lrfn2, Lrig3,
M4.8.4Djba, Mafb, Maoa, Map6, Mapt, Mctp1, Mhdaabe025, Mhdaabe10, Mhdaabe18, Mhdaabe19, Mhdabap009, Mhdawbe5, Mir145a, Mir96, Mirc32, Mirc35hg, mix, Mut1064, Mut1083, Mut1264, Mut1454, Mut1556, Mut1602, Mut1679, Mut1681,
Mut1696, Mut810, Mut955, Mut960, Myo15a, Myo5a, Napa, nd, Ndn, Ndufs4, Neurod1, Neurod2, Nexmif, Nfe2l2, Nfkbiz, Nipbl, Nisch, nmf172, nmf347, nmf370, Noa, Nox3, Noxo1, Nr4a3, nur24,
nur25, nur26, nur27, nur28, nur29, Nur35, Nur36, nur41, nur42, nur47, nur51, nur57, nur58, nur59, nur60, nur65, nur66, nur74, nv, Otc, Otog, Otx1, Pak2, Pcdh15, Pcdh20,
Pcsk1n, Pdzd8, pgo, pgtr, Phex, pisa, Pjvk, Pou3f4, Pou4f3, Ppfia2, Prdm8, Psap, Pten, Pv, pvt, pwhl, Rad23b, rba, Rbpjl, rda, Rdh10, Rgsc1655, Rgsc23, Rky, Rubie,
Sacc, Scn1a, Scn8a, Sele, Selp, Serpinb12, Sgsh, Sh3rf2, Shank2, Shank3, Sipa1, Six1, skax1, Slc12a2, Slc25a13, Slc26a4, Slc6a3, Slc6a4, Slc9a9, Snai2, Sobp, Sod2, Sox2, Sox9, Sptbn4,
Srrm4, sy, Syngap1, Tafa3, Taok1, Tardbp, Tbob, Tbx1, Tbx10, Tcf20, Tcirg1, tictac, Tim, Tm13, Tmc1, Tmem266, Tmem79, tmgc28, tmgc44, Tmie, Tnc, Tomt, Trp63, Tshr, tth,
Ttpa, Unc5c, us, Ush1g, Usp18, Vangl2, Varc, Wfs1, Whl, Whll, Whrn, wrpl, Wt, Xic, Zdhhc17, Zeb1, Zpld1, Zswim6
